Organism: Mus musculus
Source: MSigDB 2026.2.Mm, Mammalian Phenotype Ontology

Members (74):
- Il2 (interleukin 2)
- Rag1 (recombination activating 1)
- Esr2 (estrogen receptor 2 (beta))
- Kmt2e (lysine (K)-specific methyltransferase 2E)
- Ikzf1 (IKAROS family zinc finger 1)
- Arid3a (AT-rich interaction domain 3A)
- Kmt2a (lysine (K)-specific methyltransferase 2A)
- Btk (Bruton agammaglobulinemia tyrosine kinase)
- Cxcr4 (C-X-C motif chemokine receptor 4)
- Trp53 (transformation related protein 53)
- Rnf8 (ring finger protein 8)
- Cyld (CYLD lysine 63 deubiquitinase)
- Ighm (immunoglobulin heavy constant mu)
- Ern1 (endoplasmic reticulum to nucleus signalling 1)
- Tshr (thyroid stimulating hormone receptor)
- Fes (Fes proto-oncogene, tyrosine kinase)
- Dck (deoxycytidine kinase)
- Pik3r1 (phosphoinositide-3-kinase regulatory subunit 1)
- Dclre1c (DNA cross-link repair 1C)
- Tcf3 (transcription factor 3)
- Pax5 (paired box 5)
- Tnfrsf11b (tumor necrosis factor receptor superfamily, member 11b (osteoprotegerin))
- Plcg2 (phospholipase C, gamma 2)
- Tac4 (tachykinin 4)
- Nlk (nemo like kinase)
- Blnk (B cell linker)
- Fbxo7 (F-box protein 7)
- Il6 (interleukin 6)
- Tcf12 (transcription factor 12)
- Polg (polymerase (DNA directed), gamma)
- Abl1 (Abl proto-oncogene 1, non-receptor tyrosine kinase)
- Ebf1 (early B cell factor 1)
- Htra2 (HtrA serine peptidase 2)
- Cdh17 (cadherin 17)
- Sh3bp2 (SH3-domain binding protein 2)
- Cd79b (CD79B antigen)
- Hax1 (HCLS1 associated X-1)
- Runx1 (runt related transcription factor 1)
- Atp11c (ATPase, class VI, type 11C)
- Zbtb7a (zinc finger and BTB domain containing 7a)
- Inpp5d (inositol polyphosphate-5-phosphatase D)
- Ifnb1 (interferon beta 1, fibroblast)
- Tle4 (transducin-like enhancer of split 4)
- Lyl1 (lymphoblastomic leukemia 1)
- Gon4l (gon-4 like)
- Kat6a (K(lysine) acetyltransferase 6A)
- Twsg1 (twisted gastrulation BMP signaling modulator 1)
- Syk (spleen tyrosine kinase)
- Tnfsf11 (tumor necrosis factor (ligand) superfamily, member 11)
- Rad50 (RAD50 double strand break repair protein)
- Flt3 (FMS-like tyrosine kinase 3)
- Cxcr2 (C-X-C motif chemokine receptor 2)
- Ccr9 (C-C motif chemokine receptor 9)
- Wbp1l (WW domain binding protein 1 like)
- Ets1 (Ets proto-oncogene 1, transcription factor)
- Pgm3 (phosphoglucomutase 3)
- Fnip1 (folliculin interacting protein 1)
- Flt3l (FMS-like tyrosine kinase 3 ligand)
- Mzb1 (marginal zone B and B1 cell-specific protein 1)
- Pclaf (PCNA clamp associated factor)
- Tcf4 (transcription factor 4)
- Bad (BCL2-associated agonist of cell death)
- Cxcl12 (C-X-C motif chemokine ligand 12)
- Arid5b (AT-rich interaction domain 5B)
- Cd72 (CD72 antigen)
- Fzd9 (frizzled class receptor 9)
- Spi1 (Spi-1 proto-oncogene)
- Sox4 (SRY (sex determining region Y)-box 4)
- Lrrc8a (leucine rich repeat containing 8A VRAC subunit A)
- Cd79a (CD79A antigen (immunoglobulin-associated alpha))
- Tet2 (tet methylcytosine dioxygenase 2)
- Igll1 (immunoglobulin lambda-like polypeptide 1)
- Serpini2 (serine (or cysteine) peptidase inhibitor, clade I, member 2)
- Nfkbia (nuclear factor of kappa light polypeptide gene enhancer in B cells inhibitor, alpha)

Gene set: MP_ABNORMAL_PRO_B_CELL_MORPHOLOGY
any structural anomaly of the progenitor cells of the B cell lineage, with some lineage specific activity such as early stages of recombination of B cell receptor genes, but are not yet fully committed to the B cell lineage until the expression of PAX5 occurs
Exact source: MP:0005432
